Organism: Homo sapiens
Source: Harmonizome dataset CTD Gene-Disease Associations
Set type: disease
Association: gene-disease associations by manual literature curation
Measurement: association by literature curation

Genes (47):
MMP9 NCF1 PTGS2 DAB2IP AGTR1 MMP14 AGT SOD2 MMP2 CCL2 COL1A1 TGFB1 CEBPA VEGFA TNFRSF1A FASLG TFRC EGFR AKT1 CXCL8 PTGS1 MYC RELA ICAM1 CCL5
THBS1 HMOX1 CYP19A1 NOS2 BAX BIRC5 CYP3A5 ZNF462 GPX3 NFKBIA CDKN1B TPD52L1 HSPA5 CCND2 ABCC2 NR2F2 EDN1 DDIT3 CRP FGF7 MAPK3 NOS3

Set: Aortic Aneurysm, Abdominal
Link: http://ctdbase.org/detail.go?type=disease&acc=MESH:D017544
